# B cells, Brain

Organism: Homo sapiens
Source: singleCellBase
Tissue: Brain

Markers, PMID 31659342 (2):
CD48, CD52

Markers, PMID 32961131 (3):
- CD79A (CD79a molecule)
- MS4A1 (membrane spanning 4-domains A1)
- PTPRC (protein tyrosine phosphatase receptor type C)

Papers: Stem-cell-derived human microglia transplanted in mouse brain to study human disease | Single-Cell Analyses Identify Brain Mural Cells Expressing CD19 as Potential Off-Tumor Targets for CAR-T Immunotherapies
